Organism: Homo sapiens
Source: miEAA, NPInter mature

microRNAs (32):
- hsa-miR-92b-3p
- hsa-miR-211-5p
- hsa-miR-135b-5p
- hsa-miR-339-5p
- hsa-miR-4644
- hsa-miR-18b-5p
- hsa-miR-744-3p
- hsa-miR-150-3p
- hsa-miR-105-3p
- hsa-miR-363-3p
- hsa-miR-367-3p
- hsa-miR-1913
- hsa-miR-302f
- hsa-miR-4735-5p
- hsa-miR-204-5p
- hsa-miR-331-3p
- hsa-miR-491-3p
- hsa-miR-4325
- hsa-miR-548c-3p
- hsa-miR-7-2-3p
- hsa-miR-25-3p
- hsa-miR-365a-3p
- hsa-miR-1200
- hsa-miR-92a-1-5p
- hsa-miR-328-3p
- hsa-miR-877-3p
- hsa-miR-138-2-3p
- hsa-miR-185-3p
- hsa-miR-874-3p
- hsa-miR-4306
- hsa-miR-32-3p
- hsa-miR-18a-3p

microRNA set: GAA
